Gene set: TNF-alpha/NF-kappa B signaling complex 6
Species: Homo sapiens
Database: Harmonizome dataset CORUM Protein Complexes
Link: http://mips.helmholtz-muenchen.de/genre/proj/corum/complexdetails.html?id=5266
Set type: protein complex
Association: protein-protein complex associations from curated complexes
Measurement: association by literature curation

Genes (14):
CDC37 CHUK FBL HSP90AA1 HSP90AB1 IKBKB IKBKG MAP3K14 RPL30 RPL4 RPL6 RPL8 RPS11 RPS13
